endoderm formation
Sus scrofa, Gene Ontology annotations

The formation of the endoderm during gastrulation.

Identifier: GO:0001706
Parent terms: is a formation of primary germ layer; part of endoderm development
Child terms with annotated genes: endodermal cell differentiation (29)
Aspect: biological process
Evidence codes: IBA biological aspect of ancestor; IEA electronic annotation

Genes annotated directly (2):
- SOX17 (SRY-box transcription factor 17): involved in, IBA; IEA
- SOX7 (SRY-box transcription factor 7): involved in, IEA

Genes annotated directly: involved in, IBA (4):
DUSP1 DUSP2 DUSP4 DUSP5

Further genes annotated to more specific terms (28):
BRD3, COL11A1, COL12A1, COL4A2, COL6A1, CTR9, EOMES, FN1, HMGA2, INHBA, ITGA5, ITGA7, ITGAV, ITGB2, ITGB5, LAMA3, LAMB1, LAMB3, LEO1, MIXL1, MMP14, MMP15, MMP2, MMP8, MMP9,
NODAL, SETD2, VTN
